Organism: Mus musculus
Source: Rat Genome Database disease ontology annotations
Evidence codes: IMP mutant phenotype; ISO sequence orthology

Genes annotated directly (18):
- Clu (clusterin): treatment, IMP PMID:23051594
- Igf1 (insulin-like growth factor 1): ISO from CTD PMID:1611713
- Drd2 (dopamine receptor D2): ISO from CTD PMID:12727942
- Hnrnpk (heterogeneous nuclear ribonucleoprotein K): ISO PMID:12716410
- Rb1 (RB transcriptional corepressor 1): ISO PMID:10022766
- Agtr1a (angiotensin II receptor, type 1a): ISO from CTD PMID:16977796
- Cdkn1a (cyclin dependent kinase inhibitor 1A): IMP PMID:18981426
- Srsf1 (serine and arginine-rich splicing factor 1): ISO PMID:23462647
- Ghrh (growth hormone releasing hormone): ISO PMID:1425411
- Gh (growth hormone): ISO from CTD PMID:19420816
- Prl (prolactin): ISO from CTD PMID:2274009
- Prkca (protein kinase C, alpha): ISO PMID:8077302
- Gnas (GNAS complex locus): ISO PMID:2549426
- Men1 (multiple endocrine neoplasia 1): ISO PMID:12030908
- Cdkn1b (cyclin dependent kinase inhibitor 1B): ISO from CTD PMID:16391232
- Il6st (interleukin 6 signal transducer): ISO PMID:15538938
- Esr2 (estrogen receptor 2 (beta)): ISO PMID:11081187
- Pttg1: ISO PMID:9092795

Further genes annotated to more specific terms (18):
- Aip (aryl-hydrocarbon receptor-interacting protein)
- Alk (anaplastic lymphoma kinase)
- Avpr1b (arginine vasopressin receptor 1B)
- Bmp4 (bone morphogenetic protein 4)
- Cdh23 (cadherin related 23 (otocadherin))
- Cebpd (CCAAT/enhancer binding protein delta)
- Gnai2 (G protein subunit alpha i2)
- Gpr101 (G protein-coupled receptor 101)
- Grk2 (G protein-coupled receptor kinase 2)
- Hpgd (hydroxyprostaglandin dehydrogenase 15 (NAD))
- Lztr1 (leucine-zipper-like transcriptional regulator, 1)
- Map2k2 (mitogen-activated protein kinase kinase 2)
- Meis1 (Meis homeobox 1)
- Myc (Myc proto-oncogene, bHLH transcription factor)
- Nog (noggin)
- Npy5r (neuropeptide Y receptor Y5)
- Ptgs2 (prostaglandin-endoperoxide synthase 2)
- Usp8 (ubiquitin specific peptidase 8)

Disease: Pituitary Neoplasms
Neoplasms which arise from or metastasize to the PITUITARY GLAND. The majority of pituitary neoplasms are adenomas, which are divided into non-secreting and secreting forms. Hormone producing forms are further classified by the type of hormone they secrete. Pituitary adenomas may also be characterized by their staining properties (see ADENOMA, BASOPHIL; ADENOMA, ACIDOPHIL; and ADENOMA, CHROMOPHOBE). Pituitary tumors may compress adjacent structures, including the HYPOTHALAMUS, several CRANIAL NERVES, and the OPTIC CHIASM. Chiasmal compression may result in bitemporal HEMIANOPSIA.
Identifier: DOID:9002234
Synonyms: neoplasm of pituitary gland; pituitary gland neoplasm; pituitary neoplasm; Pituitary Tumor; pituitary tumors
Parent terms: is a hypothalamic neoplasm; is a pituitary gland disease; is a Endocrine Gland Neoplasms
Child terms with annotated genes: pituitary cancer (1); pituitary gland benign neoplasm (24)
